# positive regulation of cell cycle process

Organism: Xenopus tropicalis
Source: Gene Ontology annotations
Aspect: biological process
Evidence codes: IEA electronic annotation

Any process that increases the rate, frequency or extent of a cellular process that is involved in the progression of biochemical and morphological phases and events that occur in a cell during successive cell replication or nuclear replication events.

Genes annotated directly (1):
- cep120 (centrosomal protein 120kDa): acts upstream of or within, IEA

Further genes annotated to more specific terms (37):
anapc11, anapc5, anapc7, aurkb, btc, ccnd1, ccndx, ccne1, ccne2, cdc14a, cdc14b, cdc16, cdc23, cdc25a, cdc25b, cdc25c, cspp1, cul3, dbf4, dbf4b, dyrk3, igf2, igf3, map10, mtbp,
ndc80, pagr1, plk4, ppp1r35, rcc2, ripply2, rock2, rrm1, sack1d, stra8, tgfa, XB5832479

Identifier: GO:0090068
Parent terms: is a regulation of cell cycle process; is a positive regulation of cell cycle
Regulates: positively regulates cell cycle process
Child terms with annotated genes: positive regulation of nuclear cell cycle DNA replication (2); positive regulation of centrosome duplication (1); positive regulation of cytokinesis (5); positive regulation of meiotic nuclear division (1); positive regulation of mitotic nuclear division (10); positive regulation of centriole replication (3); positive regulation of chromosome segregation (2); positive regulation of G0 to G1 transition (1); positive regulation of mitotic cell cycle spindle assembly checkpoint (1); positive regulation of cell cycle phase transition (19); positive regulation of chromosome separation (6)
